Viral_Urosevic07_341genes
Homo sapiens, GeneSigDB

Supplementary Table 1. Differentially Expressed Genes Control vs. Ad-null

Tissue: Viral
Study organism: Human
Platform: affy_HG-U95Av2
Source paper: PMID 17823660, TableS1b1

Genes (307):
ABCG1, ABI1, AC006978.6, AC008268.3, ACP2, ACTN1, ACY1, AIM2, AL121753.1, ALOX5AP, AMY1C, ANKRD12, ANXA2, AP3B1, ARMCX6, ATP6V1E1, BARD1, BCAT2, BLM, BLMH, BLVRA, BRCA1, BST2, CACNA2D2, CALCOCO2,
CAMSAP2, CAPN2, CASP1, CASP10, CBX7, CCL2, CCL20, CCL3L1, CCL4L2, CCR1, CCRL2, CD164, CD200, CD48, CD86, CENPA, CERS6, CFLAR, CHAF1A, CHTOP, CNBP, COQ8A, CPEB3, CREM, CRYBG1,
CTDP1, CTSL, CXCL10, CXCL8, CXCR5, CYP1B1, CYP2D6, CYRIA, DBP, DEGS1, DHCR7, DHRS3, DISC1, DNAJA1, DNAJC13, DTX4, DUSP4, DYNLT1, EIF2AK2, EIF5, ELF4, ENDOD1, ENOX2, ERCC2, ESPL1,
EZH2, FADS1, FCHSD2, FEN1, FGL2, FGR, FOS, GBP1, GFI1, GGPS1, GNG5, GPR107, GRAMD4, H2AC19, H2AC6, HADH, HCAR3, HINFP, HLCS, ID3, IDO1, IER3, IFI30, IFI35, IFI44,
IFI44L, IFI6, IFIT1, IFIT3, IFIT5, IFITM1, IFITM3, IFNA1, IGFBP3, IGHD, IL13, IL15, IL16, IL4R, IL5, INPP1, INPP4B, IPCEF1, IRF5, IRF7, IRS1, ISG15, ISG20, ISL1, JADE3,
JAK2, JCHAIN, KDM6A, KPNA6, KRT1, LAG3, LAIR2, LAMP3, LARP7, LGALS3BP, LGALS9, LGALS9C, LIG3, LLGL2, LPIN2, LY6E, MAD2L1BP, MAFF, MAMLD1, MAP4K1, MCL1, MCM2, MCM5, MCM6, MICA,
MICB, MIR25, MIR548N, MKRN1, MNDA, MR1, MT1F, MT1H, MT3, MUSTN1, MX1, MX2, MYCBP2, MYD88, MYOF, MZF1, N4BP1, NCKAP1L, NCR3, NECAP1, NHERF1, NINL, NME3, NUP210, OAS1,
OAS2, OASL, OCRL, OPTN, PAFAH1B1, PDE4B, PGAP1, PGAP2, PGGT1B, PIK3C2B, PLA2G4C, PLA2G7, PLAAT4, PLSCR1, PPP2R2A, PPRC1, PRF1, PRPF40A, PSD3, PSMB9, PTGER2, PTPN7, RAB29, RAB3GAP1, RABEP1,
RABEPK, RALB, RAPGEF2, RASGRP2, RASSF2, RBCK1, RCE1, RERE, RGS2, RGS9, RHOBTB3, RIF1, RIPK1, RIPOR2, RNF10, RP11-54O7.14, RSAD2, SAMHD1, SAT1, SCARB2, SCO2, SDC1, SELL, SEMA5A, SERPINB8,
SERPING1, SETBP1, SETX, SGSH, SLC2A3, SLC39A8, SLC43A1, SLC5A3, SLC7A1, SMCHD1, SMG1, SNORD58A, SNORD83A, SNX19, SOCS2, SORL1, SP100, SP110, SP140, SPG11, SPINT2, SQLE, SRGAP2, SSTR5, STAT1,
STX2, SUPT3H, TARBP1, TBC1D1, TCFL5, TESK2, TFEC, TIMELESS, TIMM17A, TLK2, TLR1, TLR2, TLR3, TLR6, TMED10, TMEM187, TNFAIP2, TNFSF10, TOP2A, TRAFD1, TRAK2, TRAV10, TRGC2, TRIM14, TRIM22,
TRIM26, TRMT1, TRMU, TSC22D1, TTLL5, TUBA4A, TUBB2A, TXLNA, TYMS, UBA7, UBE2I, UBQLN2, UPF2, USP14, USP19, USP33, USPL1, UTRN, VAT1, VEGFA, VPS13D, VRK2, WARS1, WNT10B, ZC3H13,
ZFYVE26, ZHX3, ZNF174, ZNF175, ZNF91, ZSCAN9, ZWINT
